Gene list: TRPC4
Species: Homo sapiens
Database: Harmonizome dataset Pathway Commons Protein-Protein Interactions
Description: transient receptor potential cation channel, subfamily C, member 4. This gene encodes a member of the canonical subfamily of transient receptor potential cation channels. The encoded protein forms a non-selective calcium-permeable cation channel that is activated by Gq-coupled receptors and tyrosine kinases, and plays a role in multiple processes including endothelial permeability, vasodilation, neurotransmitter release and cell proliferation. Single nucleotide polymorphisms in this gene may be associated with generalized epilepsy with photosensitivity. Alternatively spliced transcript variants encoding multiple isoforms have been observed for this gene. [provided by RefSeq, Aug 2011] (NCBI Entrez Gene Database, 7223)
Link: http://www.ncbi.nlm.nih.gov/gene/7223
Set type: interacting protein
Association: protein-protein associations from low-throughput or high-throughput protein-protein interaction data
Measurement: association by data aggregation

Genes (115):
ACTA2, ACTG2, ACTN2, ACTN3, AKAP9, CALD1, CALM1, CAMK2A, CAMK2B, CAMK2D, CAMK2G, CNGA1, CNGB1, CPLX1, DES, DLG4, DMD, GRIN1, GRIN2A, GRIN2B, GRIN2C, GRIN2D, HOMER3, ITCH, ITGA1,
ITGB5, ITPR1, ITPR2, ITPR3, LMOD1, MX1, MYBPC1, MYBPC2, MYBPC3, MYH11, MYH3, MYH6, MYH8, MYL1, MYL12B, MYL2, MYL3, MYL4, MYL6, MYL6B, MYL9, NEB, NEFL, NFATC1, NFATC2,
NFATC3, NHERF1, PLA2G4A, PPFIA1, PPFIA2, PPFIA3, PPFIA4, PPP3CA, PPP3CB, PPP3R1, PRKCA, PRKCB, PRKCD, PRKCZ, PSEN1, PSEN2, PXN, PYGB, PYGL, PYGM, RAB3A, RASGRF1, RASGRF2, RASGRP1, RASGRP2,
RASGRP4, RHO, RIMS1, SLC17A7, SNAP25, SORBS1, SORBS3, STX1A, STXBP1, SYT1, SYT5, TCAP, TJP1, TLN1, TMOD1, TNFRSF1A, TNNC1, TNNC2, TNNI1, TNNI2, TNNI3, TNNT1, TNNT2, TNNT3, TPM1,
TPM2, TPM3, TPM4, TRPC1, TRPC3, TRPC4AP, TRPC5, TRPC6, TSPOAP1, TTN, UBC, UNC13B, VAMP2, VCL, VIM
